determination of liver left/right asymmetry
Sus scrofa, Gene Ontology annotations

Determination of the asymmetric location of the liver with respect to the left and right halves of the organism.

Identifier: GO:0071910
Parent terms: is a determination of left/right symmetry; part of liver development
Aspect: biological process
Evidence codes: IEA electronic annotation

Genes annotated directly (3):
- CCDC40 (coiled-coil domain 40 molecular ruler complex subunit): involved in, IEA
- DNAAF1 (dynein axonemal assembly factor 1): involved in, IEA
- NPHP3 (nephrocystin 3): involved in, IEA
